Relations of Homo sapiens PCNP in MSigDB transcription factor motif sets, through Pathway Commons

PCNP has its expression controlled by E4F1; PAX3; SP1.